Arid1a (AT-rich interaction domain 1A)
Mus musculus, TransmiR v3, ChIP-seq

Level 1: binding at a predicted promoter (128):
mmu-let-7a-2 mmu-mir-100 mmu-mir-101c mmu-mir-12181 mmu-mir-12183 mmu-mir-12192 mmu-mir-12195 mmu-mir-12196 mmu-mir-12197 mmu-mir-12198 mmu-mir-12201 mmu-mir-1231 mmu-mir-1249 mmu-mir-125b-1 mmu-mir-125b-2 mmu-mir-126a mmu-mir-129-1 mmu-mir-132 mmu-mir-135a-2 mmu-mir-135b mmu-mir-139 mmu-mir-1668 mmu-mir-1933 mmu-mir-1934 mmu-mir-1936
mmu-mir-1941 mmu-mir-1942 mmu-mir-1947 mmu-mir-196a-1 mmu-mir-1970c mmu-mir-204 mmu-mir-212 mmu-mir-2861 mmu-mir-28a mmu-mir-290a mmu-mir-291a mmu-mir-291b mmu-mir-292a mmu-mir-293 mmu-mir-294 mmu-mir-295 mmu-mir-29a mmu-mir-29b-1 mmu-mir-3074-1 mmu-mir-3083b mmu-mir-3084-2 mmu-mir-3089 mmu-mir-3093 mmu-mir-30a mmu-mir-30c-1
mmu-mir-30d mmu-mir-30e mmu-mir-3102 mmu-mir-32 mmu-mir-342 mmu-mir-345 mmu-mir-350 mmu-mir-3547 mmu-mir-3960 mmu-mir-3966 mmu-mir-5098 mmu-mir-5104b mmu-mir-5107 mmu-mir-5113 mmu-mir-5118 mmu-mir-5121 mmu-mir-5620 mmu-mir-5623 mmu-mir-615 mmu-mir-6236 mmu-mir-6346 mmu-mir-6374 mmu-mir-6386 mmu-mir-6391 mmu-mir-6406
mmu-mir-6416 mmu-mir-6420 mmu-mir-6481 mmu-mir-687 mmu-mir-688 mmu-mir-6896 mmu-mir-6898 mmu-mir-6907 mmu-mir-6908 mmu-mir-6909 mmu-mir-692-1 mmu-mir-6921 mmu-mir-6922 mmu-mir-6923 mmu-mir-6937 mmu-mir-6956 mmu-mir-6957 mmu-mir-6977 mmu-mir-6983 mmu-mir-6996 mmu-mir-6998 mmu-mir-7007 mmu-mir-7011 mmu-mir-7015 mmu-mir-7017
mmu-mir-7022 mmu-mir-7025 mmu-mir-7054 mmu-mir-7061 mmu-mir-7063 mmu-mir-7075 mmu-mir-7077 mmu-mir-7078 mmu-mir-7081 mmu-mir-710 mmu-mir-721 mmu-mir-7214 mmu-mir-7226 mmu-mir-7233 mmu-mir-7235 mmu-mir-760 mmu-mir-7656 mmu-mir-7659 mmu-mir-7665 mmu-mir-7666 mmu-mir-7687 mmu-mir-7688 mmu-mir-8097 mmu-mir-8120 mmu-mir-874
mmu-mir-9-1 mmu-mir-9768 mmu-mir-9769

Level 2: binding at a promoter supported by high-throughput data (42):
mmu-mir-7028 mmu-mir-1938 mmu-mir-7037 mmu-mir-5619 mmu-mir-6997 mmu-mir-199a-1 mmu-mir-6905 mmu-mir-33 mmu-mir-5122 mmu-mir-155 mmu-mir-7074 mmu-mir-6984 mmu-mir-702 mmu-mir-6917 mmu-mir-694 mmu-mir-3154 mmu-mir-5046 mmu-mir-302b mmu-mir-6958 mmu-mir-125a mmu-mir-145a mmu-mir-143 mmu-mir-302a mmu-mir-1956 mmu-mir-26b
mmu-mir-6963 mmu-mir-367 mmu-mir-7042 mmu-let-7e mmu-mir-6948 mmu-mir-664 mmu-mir-711 mmu-mir-302c mmu-mir-6978 mmu-mir-214 mmu-mir-6949 mmu-mir-199a-2 mmu-mir-21a mmu-mir-302d mmu-mir-5124a mmu-mir-199b mmu-mir-99b
